# positive regulation of spermidine biosynthetic process

Organism: Macaca mulatta
Source: Gene Ontology annotations
Aspect: biological process
Evidence codes: IEA electronic annotation

Any process that activates or increases the frequency, rate or extent of spermidine biosynthetic process.

Genes annotated directly (1):
- MTG1 (mitochondrial ribosome associated GTPase 1): involved in, IEA

Identifier: GO:1901307
Synonyms: activation of spermidine anabolism; activation of spermidine biosynthesis; activation of spermidine formation; activation of spermidine synthesis; positive regulation of spermidine anabolism; positive regulation of spermidine biosynthesis
Parent terms: is a positive regulation of biosynthetic process; is a positive regulation of amine metabolic process; is a regulation of spermidine biosynthetic process
Regulates: positively regulates spermidine biosynthetic process
